Left Ventricular Systolic Dysfunction LVSD
Homo sapiens, Enrichr library MAGMA Drugs and Diseases

Set type: genes mapped to variants associated with a trait
Resource: https://github.com/nybell/drugsets/tree/main/DATA/GENESETS

Genes (20):
- ACE (angiotensin I converting enzyme)
- ADRB2 (adrenoceptor beta 2)
- AGT (angiotensinogen)
- APEX1 (apurinic/apyrimidinic endodeoxyribonuclease 1)
- BDKRB2 (bradykinin receptor B2)
- CCN2 (cellular communication network factor 2)
- CES1 (carboxylesterase 1)
- CYP3A4 (cytochrome P450 family 3 subfamily A member 4)
- DPP4 (dipeptidyl peptidase 4)
- DSP (desmoplakin)
- GSR (glutathione-disulfide reductase)
- HSPA4 (heat shock protein family A (Hsp70) member 4)
- MAPK8 (mitogen-activated protein kinase 8)
- NOS1 (nitric oxide synthase 1)
- NOS3 (nitric oxide synthase 3)
- NR3C2 (nuclear receptor subfamily 3 group C member 2)
- PDE5A (phosphodiesterase 5A)
- SLCO1B1 (solute carrier organic anion transporter family member 1B1)
- TP53 (tumor protein p53)
- VEGFA (vascular endothelial growth factor A)
